# hypoproteinemia, hypercatabolic

Organism: Homo sapiens
Source: GenCC gene-disease validity submissions

Genes (1):
- B2M (beta-2-microglobulin): limited (autosomal recessive, ClinGen) PMID:2112266 PMID:2139497; strong (autosomal recessive, Labcorp Genetics (formerly Invitae)) PMID:2112266 PMID:16549777; strong (autosomal recessive, PanelApp Australia) PMID:4186801 PMID:6165007

Identifier: MONDO:0009434
